Organism: Rattus norvegicus
Source: Alliance of Genome Resources disease annotations
Evidence codes: IEP expression pattern

Associated genes (1):
- Tp53 (tumor protein p53): marker, IEP PMID:22977862

Further genes annotated to more specific terms (6):
Gabrg1 Cdk5 Mir125a Cdk5r1 Ntrk2 Bdnf

Disease: trigeminal nerve disease
Diseases of the trigeminal nerve or its nuclei, which are located in the pons and medulla. The nerve is composed of three divisions: ophthalmic, maxillary, and mandibular, which provide sensory innervation to structures of the face, sinuses, and portions of the cranial vault. The mandibular nerve also innervates muscles of mastication. Clinical features include loss of facial and intra-oral sensation and weakness of jaw closure. Common conditions affecting the nerve include brain stem ischemia, INFRATENTORIAL NEOPLASMS, and TRIGEMINAL NEURALGIA.
Identifier: DOID:561
Synonyms: cranial nerve V diseases; Fifth Cranial Nerve Diseases; Idiopathic Trigeminal Neuropathy; Raeder Paratrigeminal Syndrome; trigeminal nerve diseases; Trigeminal Nerve Disorder
Parent terms: is a facial neuralgia; is a cranial nerve disease
Child terms with annotated genes: trigeminal neuralgia (6)
